# Srcap (Snf2-related CREBBP activator protein)

Organism: Mus musculus
Source: TransmiR v3, ChIP-seq

Level 1: binding at a predicted promoter (7):
mmu-mir-7681, mmu-mir-6928, mmu-mir-12191, mmu-mir-3473e, mmu-mir-6924, mmu-mir-28a, mmu-mir-101c

Level 2: binding at a promoter supported by high-throughput data (5):
- mmu-mir-6913
- mmu-mir-6973a
- mmu-mir-6979
- mmu-mir-7032
- mmu-mir-7038
